Organism: Homo sapiens
Source: miEAA, miRTarBase mature

microRNAs (74):
hsa-let-7a-5p, hsa-miR-106a-5p, hsa-miR-106b-5p, hsa-miR-125a-3p, hsa-miR-1277-5p, hsa-miR-1294, hsa-miR-1295b-5p, hsa-miR-130a-3p, hsa-miR-130b-3p, hsa-miR-1468-3p, hsa-miR-155-5p, hsa-miR-16-5p, hsa-miR-17-5p, hsa-miR-1827, hsa-miR-190a-3p, hsa-miR-1912-3p, hsa-miR-192-5p, hsa-miR-19a-3p, hsa-miR-19b-3p, hsa-miR-200c-3p, hsa-miR-20a-5p, hsa-miR-20b-5p, hsa-miR-215-5p, hsa-miR-223-5p, hsa-miR-297,
hsa-miR-301a-3p, hsa-miR-301b-3p, hsa-miR-30c-5p, hsa-miR-3151-3p, hsa-miR-3192-3p, hsa-miR-329-3p, hsa-miR-3613-3p, hsa-miR-362-3p, hsa-miR-3666, hsa-miR-3714, hsa-miR-373-3p, hsa-miR-375-3p, hsa-miR-3941, hsa-miR-4295, hsa-miR-454-3p, hsa-miR-4633-5p, hsa-miR-4710, hsa-miR-4722-5p, hsa-miR-4736, hsa-miR-4762-3p, hsa-miR-5011-5p, hsa-miR-511-3p, hsa-miR-519a-3p, hsa-miR-519b-3p, hsa-miR-519c-3p,
hsa-miR-519d-3p, hsa-miR-520g-3p, hsa-miR-520h, hsa-miR-526b-3p, hsa-miR-548aj-5p, hsa-miR-548aw, hsa-miR-548az-3p, hsa-miR-548f-5p, hsa-miR-548g-5p, hsa-miR-548x-5p, hsa-miR-5580-3p, hsa-miR-567, hsa-miR-603, hsa-miR-6134, hsa-miR-6808-5p, hsa-miR-6867-5p, hsa-miR-6880-5p, hsa-miR-6893-5p, hsa-miR-7109-3p, hsa-miR-7158-5p, hsa-miR-7854-3p, hsa-miR-8485, hsa-miR-93-5p, hsa-miR-940

microRNA set: CFL2
